Gene list: STE20
Organism: Saccharomyces cerevisiae
Source: YeastEnrichr library PPI Hubs BioGRID 2018
Set type: interaction partners of the named gene

Genes (137):
- MGE1 (mitochondrial nucleotide exchange factor MGE1)
- STE4 (G protein subunit beta)
- ENT2 (epsin)
- LFT1 (Lft1p)
- BEM4 (Bem4p)
- GLO3 (ADP-ribosylation factor GTPase-activating protein)
- PCM1 (phosphoacetylglucosamine mutase PCM1)
- GSP1 (Ran GTPase GSP1)
- CHO2 (phosphatidylethanolamine N-methyltransferase)
- YBR071W (uncharacterized protein)
- RIM4 (Rim4p)
- NCP1 (NADPH--hemoprotein reductase)
- RAD53 (serine/threonine/tyrosine protein kinase RAD53)
- DCP2 (decapping enzyme complex catalytic subunit)
- BOI2 (Boi2p)
- SPB1 (27S pre-rRNA (guanosine2922-2'-O)-methyltransferase)
- CRM1 (exportin CRM1)
- UBP7 (ubiquitin-specific protease UBP7)
- ERG4 (delta(24(24(1)))-sterol reductase)
- PAH1 (phosphatidate phosphatase PAH1)
- FRT2 (Frt2p)
- CIN5 (Cin5p)
- RPB5 (DNA-directed RNA polymerase core subunit RPB5)
- AVT4 (Avt4p)
- SUT1 (Sut1p)
- UBP9 (putative ubiquitin-specific protease UBP9)
- ISW1 (chromatin-remodeling ATPase ISW1)
- ERB1 (ribosome biogenesis protein ERB1)
- HTB1 (histone H2B)
- VMA13 (H(+)-transporting V1 sector ATPase subunit H)
- RSC8 (Rsc8p)
- CDC28 (cyclin-dependent serine/threonine-protein kinase CDC28)
- PRP21 (Prp21p)
- PAM1 (Pam1p)
- IST2 (Ist2p)
- MRPL36 (mitochondrial 54S ribosomal protein bL31m MRPL36)
- CBR1 (cytochrome-b5 reductase)
- CLN2 (cyclin CLN2)
- SSD1 (mRNA-binding translational repressor SSD1)
- BMS1 (GTPase BMS1)
- SRO7 (Rab GTPase-binding protein SRO7)
- STE11 (mitogen-activated protein kinase kinase kinase STE11)
- SGV1 (cyclin-dependent serine/threonine protein kinase SGV1)
- CLN1 (cyclin CLN1)
- SAS10 (rRNA-processing protein SAS10)
- AIM3 (Aim3p)
- PTP2 (tyrosine protein phosphatase PTP2)
- PTC1 (type 2C protein phosphatase PTC1)
- CDC3 (septin CDC3)
- ARE2 (sterol acyltransferase)
- SHE3 (She3p)
- YML096W (putative asparagine synthase)
- RGA2 (GTPase-activating protein RGA2)
- SSB2 (Hsp70 family ATPase SSB2)
- MPC54 (Mpc54p)
- BFR1 (Bfr1p)
- CST26 (putative acyltransferase)
- COG4 (Golgi transport complex subunit COG4)
- NUP53 (FG-nucleoporin NUP53)
- RSC6 (Rsc6p)
- BNI1 (formin BNI1)
- EMA35 (Ema35p)
- UTP5 (Utp5p)
- UBX5 (DNA protein crosslink repair co-factor UBX5)
- RPT5 (proteasome regulatory particle base subunit RPT5)
- CCR4 (CCR4-NOT core exoribonuclease subunit CCR4)
- DUS1 (tRNA dihydrouridine synthase)
- SBP1 (Sbp1p)
- NAB2 (mRNA-binding protein NAB2)
- EBS1 (Ebs1p)
- UBX7 (Ubx7p)
- YHR131C (uncharacterized protein)
- SES1 (serine--tRNA ligase SES1)
- MDG1 (Mdg1p)
- MLC1 (Mlc1p)
- CDC33 (translation initiation factor eIF4E)
- HSP30 (Hsp30p)
- AZF1 (Azf1p)
- THO1 (Tho1p)
- SPT16 (chromatin-remodeling protein SPT16)
- BMH1 (14-3-3 family protein BMH1)
- CLB1 (B-type cyclin CLB1)
- TOM1 (E3 ubiquitin-protein ligase TOM1)
- BMH2 (14-3-3 family protein BMH2)
- DRS1 (putative ATP-dependent RNA helicase)
- MSB4 (Rab GTPase-activating protein MSB4)
- BUD8 (Bud8p)
- BUD6 (formin-mediated actin nucleation enhancer)
- HEK2 (Hek2p)
- CLB2 (B-type cyclin CLB2)
- SOL2 (Sol2p)
- RAD1 (ssDNA endodeoxyribonuclease RAD1)
- SHO1 (osmosensor SHO1)
- STE20 (mitogen-activated protein kinase kinase kinase kinase STE20)
- CSE4 (centromeric DNA-binding histone H3-like protein CSE4)
- CDC24 (Rho family guanine nucleotide exchange factor CDC24)
- HTB2 (histone H2B)
- NBP2 (adaptor protein NBP2)
- RNH70 (Rnh70p)
- SCT1 (bifunctional glycerol-3-phosphate/glycerone-phosphate O-acyltransferase SCT1)
- SDD3 (Sdd3p)
- STB2 (Stb2p)
- SLT2 (mitogen-activated serine/threonine-protein kinase SLT2)
- CBK1 (serine/threonine protein kinase CBK1)
- MYO3 (myosin 3)
- CRZ1 (DNA-binding transcription factor CRZ1)
- ERV46 (retrograde cargo receptor ERV46)
- ASC1 (40S ribosomal protein RACK1 ASC1)
- BEM1 (phosphatidylinositol-3-phosphate-binding protein BEM1)
- GUS1 (glutamate--tRNA ligase GUS1)
- KRS1 (lysine--tRNA ligase KRS1)
- YML083C (uncharacterized protein)
- SPO21 (Spo21p)
- ATS1 (Ats1p)
- HSL7 (protein arginine N-methyltransferase)
- RCM1 (rRNA (cytosine-C5-)-methyltransferase RCM1)
- RRN6 (Rrn6p)
- ATG9 (autophagy protein ATG9)
- BDF2 (Bdf2p)
- NSR1 (Nsr1p)
- NSI1 (Nsi1p)
- BOI1 (Boi1p)
- UTP7 (Utp7p)
- ECM3 (putative ATPase ECM3)
- NVJ2 (Nvj2p)
- CKB1 (casein kinase 2 regulatory subunit CKB1)
- YIG1 (Yig1p)
- SSB1 (Hsp70 family ATPase SSB1)
- CNM1 (Cnm1p)
- TRP2 (anthranilate synthase TRP2)
- SEC2 (guanine nucleotide exchange factor SEC2)
- ALY2 (Aly2p)
- CLB5 (B-type cyclin CLB5)
- EXO84 (exocyst subunit EXO84)
- CDC42 (Rho family GTPase CDC42)
- MRX9 (Mrx9p)
- DHH1 (DExD/H-box ATP-dependent RNA helicase DHH1)
